endosome to lysosome transport of low-density lipoprotein particle
Gallus gallus, Gene Ontology annotations

The directed movement of low-density lipoprotein particle from endosomes to lysosomes.

Identifier: GO:0090117
Synonyms: endosome to lysosome transport of LDL
Parent terms: is a endosome to lysosome transport; is a vesicle-mediated cholesterol transport
Aspect: biological process
Evidence codes: IEA electronic annotation

Genes annotated directly (1):
- TPCN2 (two pore segment channel 2): involved in, IEA
